Organism: Saccharomyces cerevisiae S288C
Source: Gene Ontology annotations
Aspect: molecular function
Evidence codes: IMP mutant phenotype

Genes annotated directly (1):
- DAL4 (allantoin permease): enables, IMP PMID:385448

GO term: allantoin:proton symporter activity
Enables the transfer of a solute or solutes from one side of a membrane to the other according to the reaction: allantoin(out) + H+(out) = allantoin(in) + H+(in) by secondary active transport.
Identifier: GO:0005274
Parent terms: is a solute:proton symporter activity
